Organism: Mus musculus (genes given as human orthologs)
Source: Harmonizome dataset MPO Gene-Phenotype Associations
Set type: phenotype
Association: gene-phenotype associations from phenotyping studies of knockout mice
Measurement: association by various assays depending on phenotype

Genes (106):
ACP2, ACTL6B, AGTPBP1, APOE, ARCN1, ARF4, ARHGAP33, ARHGEF15, ARHGEF6, ARPC3, ATM, ATXN1, BCL2L2, BDNF, CACNA1A, CADPS2, CAMK1G, CAMK2A, CAMK4, CAPRIN1, CAV1, CC2D1A, CCND2, CD47, CEND1,
CERS1, CHRNG, CNTN1, COQ9, CPEB3, CPEB4, CPT1C, CYFIP2, DAB2IP, DACT1, DGCR8, DLG4, DNM1, DPYSL2, DPYSL5, DUSP1, DYNC1LI1, EHMT1, EIF4H, FMR1, FOXO6, FOXP2, GAS1, GIT1, GRIA1,
GRID2, GRIN3A, GRN, HOMER1, KALRN, KCNJ6, KIDINS220, KIF14, LRRK2, LRRTM1, MAP1B, MAPK8IP2, MAPT, MCF2, MECP2, MYH10, MYO5A, NEDD4, NENF, NOS1, NR1D1, NRN1, NRP2, NTRK2, OPHN1,
OTC, PLXNA2, PREX2, PRKAB1, PRSS12, PTEN, RORA, RPS6KA3, RPS6KA5, SCYL1, SEMA6A, SEPTIN7, SEZ6, SHANK2, SHANK3, SPART, SPTBN2, SRGAP2, SRGAP3, STAU1, STK38L, STUB1, SYNGAP1, TANC1, TOR1A,
TP73, TRPC3, TUBA1A, UBE3A, VIM, ZNF423

Set: abnormal dendrite morphology
any structural anomaly of the highly branched tree-like process of a neuron that serves as a receptive field and conducts impulses toward the cell body (Mammalian Phenotype Ontology, MP_0008143)
Link: http://www.informatics.jax.org/searches/Phat.cgi?id=MP:0008143
